L-arginine transmembrane transporter activity
Canis lupus familiaris, Gene Ontology annotations

Enables the transfer of L-arginine from one side of a membrane to the other.

Identifier: GO:0061459
Synonyms: arginine transmembrane transporter activity; L-arginine transporter activity
Parent terms: is a basic amino acid transmembrane transporter activity; is a L-amino acid transmembrane transporter activity
Child terms with annotated genes: high-affinity L-arginine transmembrane transporter activity (1); L-lysine:L-arginine antiporter activity (1)
Aspect: molecular function
Evidence codes: IBA biological aspect of ancestor; IEA electronic annotation

Genes annotated directly: enables, IEA (6):
LOC100683471, SLC22A2, SLC25A2, SLC38A4, SLC38A9, SLC47A1

Genes annotated directly: enables, IBA; IEA (4):
SLC66A1, SLC7A1, SLC7A2, SLC7A6

Further genes annotated to more specific terms (1):
- SLC25A29 (solute carrier family 25 member 29)
